# calcium:proton antiporter activity

Organism: Xenopus laevis
Source: Gene Ontology annotations
Aspect: molecular function
Evidence codes: IEA electronic annotation

Enables the transfer of a solute or solutes from one side of a membrane to the other according to the reaction: Ca2+(in) + H+(out) = Ca2+(out) + H+(in).

Genes annotated directly (3):
- XB5937757.L (uncharacterized XB5937757 L homeolog): enables, IEA
- letm1.L (leucine zipper-EF-hand containing transmembrane protein 1 L homeolog): enables, IEA
- letm1.S (leucine zipper-EF-hand containing transmembrane protein 1 S homeolog): enables, IEA

Identifier: GO:0015369
Synonyms: calcium:hydrogen antiporter activity
Parent terms: is a calcium:monoatomic cation antiporter activity; is a metal cation:proton antiporter activity
